# HOXB2

Organism: Homo sapiens
Source: Harmonizome dataset Pathway Commons Protein-Protein Interactions
Set type: interacting protein
Association: protein-protein associations from low-throughput or high-throughput protein-protein interaction data
Measurement: association by data aggregation

homeobox B2. This gene is a member of the Antp homeobox family and encodes a nuclear protein with a homeobox DNA-binding domain. It is included in a cluster of homeobox B genes located on chromosome 17. The encoded protein functions as a sequence-specific transcription factor that is involved in development. Increased expression of this gene is associated with pancreatic cancer. [provided by RefSeq, Jul 2008] (NCBI Entrez Gene Database, 3212)

Genes (5):
- CREBBP (CREB binding lysine acetyltransferase)
- EP300 (EP300 lysine acetyltransferase)
- MNDA (myeloid cell nuclear differentiation antigen)
- SOD1 (superoxide dismutase 1)
- TNKS2 (tankyrase 2)

Link: http://www.ncbi.nlm.nih.gov/gene/3212
